Organism: Homo sapiens
Source: DISEASES (Jensen lab), knowledge channel; confidence from 1 to 5

Genes annotated directly (1):
- FTL (ferritin light chain): confidence 5, MedlinePlus

Term: hyperferritinemia-cataract syndrome
A syndrome characterized by elevated circulating levels of ferritin without iron overload and early onset cataracts that has material basis in heterozygous mutation in the iron responsive element in the 5-prime noncoding region of FTL on 19q13.33.
Identifier: DOID:0111256
Synonyms: Bonneau-Beaumont syndrome; dominant hyperferritinemia and cataract; hereditary hyperferritinemia-cataract syndrome; hereditary hyperferritinemia with congenital cataracts; HHCS; HRFTC
Parent terms: is a autosomal dominant disease; is a syndrome; is a cataract; is a Hyperferritinemia
